# GOBP_SYMBIONT_MEDIATED_PERTURBATION_OF_HOST_PROCESS

Organism: Mus musculus
Source: MSigDB 2026.2.Mm, GO biological process

symbiont-mediated perturbation of host process

Members (6):
Frk, Fbln1, Bcl2l11, Bad, Ppara, Cul5

Exact source: GO:0044003
